Relations of Homo sapiens STRN in MSigDB transcription factor motif sets, through Pathway Commons

STRN has its expression controlled by CEBPB; ELK1; ESRRA; ETS2; HOXA9; MEIS1; SF1; SP1.